# B Lymphoblastic Lymphoma

Organism: Homo sapiens
Source: Enrichr library DisGeNET
Set type: genes associated with a disease
Resource: https://www.disgenet.org

Genes (12):
- MS4A1 (membrane spanning 4-domains A1)
- KMT2A (lysine methyltransferase 2A)
- KRT20 (keratin 20)
- IGH (immunoglobulin heavy locus)
- IL3 (interleukin 3)
- SPN (sialophorin)
- CDKN2A (cyclin dependent kinase inhibitor 2A)
- PTPRC (protein tyrosine phosphatase receptor type C)
- CD99 (CD99 molecule (Xg blood group))
- BCL2 (BCL2 apoptosis regulator)
- RANGAP1 (Ran GTPase activating protein 1)
- MYC (MYC proto-oncogene, bHLH transcription factor)
